oxidoreductase activity, acting on a sulfur group of donors, disulfide as acceptor
Mus musculus, Gene Ontology annotations

Catalysis of an oxidation-reduction (redox) reaction in which a sulfur-containing group acts as a hydrogen or electron donor and reduces disulfide.

Identifier: GO:0016671
Synonyms: oxidoreductase activity, acting on sulphur group of donors, disulphide as acceptor
Parent terms: is a oxidoreductase activity, acting on a sulfur group of donors
Child terms with annotated genes: peptide-methionine (S)-S-oxide reductase activity (2); protein-disulfide reductase (glutathione) activity (5); peptide-methionine (R)-S-oxide reductase activity (4); L-methionine (S)-S-oxide reductase activity (1); L-methionine (R)-S-oxide reductase activity (3)
Aspect: molecular function
Evidence codes: IBA biological aspect of ancestor; IDA direct assay; IEA electronic annotation; ISO sequence orthology; ISS sequence or structural similarity

Genes annotated directly (5):
- Dnajc10 (DnaJ heat shock protein family (Hsp40) member C10): enables, IDA PMID:21329881; IBA
- Ifi30 (interferon gamma inducible protein 30): enables, IEA; ISS; ISO
- Msrb2 (methionine sulfoxide reductase B2): enables, IEA
- Msrb3 (methionine sulfoxide reductase B3): enables, IEA
- Txn2 (thioredoxin 2): enables, ISO

Further genes annotated to more specific terms (6):
Msra, Pdia3, Txndc12, Glrx, Clic3, Msrb1
